Organism: Homo sapiens
Source: Enrichr library Rare Diseases GeneRIF ARCHS4 Predictions
Set type: genes associated with a disease
Resource: https://www.ncbi.nlm.nih.gov/gene/about-generif

Genes (200):
ACP5, ACSL1, ADA2, ADGRE2, ADORA2A, AIF1, ALPK1, AMPD3, AOAH, AP5B1, APOBR, APOL4, APOL6, ASAH1, BCL3, BTK, C1QC, C3AR1, C5AR1, CAPG, CASP4, CCDC125, CCL3, CCL3L3, CCR1,
CCR5, CCRL2, CD14, CD163, CD180, CD274, CD4, CD40, CD53, CD68, CD84, CD86, CFLAR, CLEC4E, CLEC7A, CREG1, CSF1R, CTSA, CTSB, CTSS, CTSZ, CXCL16, CXCL3, CYB5R4, CYBB,
CYTH4, DDX60L, DHX58, DOCK2, DOCK8, EHD1, EMILIN2, FAM241A, FCER1G, FCGR2B, FCGR2C, FCGRT, FERMT3, FGD2, FGR, FLVCR2, FRK, FTL, GBP2, GBP4, GM2A, GPR132, GPR137B, GPR84, GRN,
HCK, HCLS1, HELB, HLA-DPB1, HLA-DQA1, HLA-DRB1, ICAM1, IFI30, IFNGR2, IGSF6, IL10, IL10RA, IL10RB, IL17RA, IL1B, IL1RN, IL6R, IRAK2, IRAK3, IRF5, ITGAM, ITGAX, KMO, KYNU, LACTB,
LAIR1, LAPTM5, LCP1, LCP2, LGALS9, LGMN, LILRA6, LILRB1, LILRB2, LILRB3, LILRB4, LILRB5, LITAF, LRRC25, LY96, LYN, MAN2B1, MAP3K8, MMP19, MMP9, MPEG1, MR1, MS4A6A, MS4A7, MSC,
MX2, NCF2, NCKAP1L, NFKB1, NFKB2, NFKBIE, NINJ1, NOD2, NPL, OSCAR, P2RX4, P2RX7, PARP14, PARVG, PFKFB3, PIK3AP1, PIK3R5, PILRA, PLA2G7, PLAUR, PLCB2, PLEK, PLEKHO2, PRKCD, PSAP,
PSTPIP2, PTAFR, PTPRE, PTPRJ, RAB7B, REL, RHBDF2, RHOG, RILPL2, RNF19B, SAMHD1, SAMSN1, SIGLEC1, SIGLEC9, SIRPA, SLAMF7, SLC15A3, SLC2A6, SLC43A2, SOD2, SP110, SPI1, SQOR, STAB1, STX11,
SUSD6, SYK, TBXAS1, TEP1, TFEC, THEMIS2, TLR2, TLR4, TLR8, TMEM106A, TNFAIP2, TNFAIP8, TNFRSF14, TNFRSF1B, TNFSF13, TNIP1, TOM1, TRAF1, TRIM22, TYMP, TYROBP, VAV1, XAF1, ZC3H12A, ZFYVE26

Gene set: Ceroid lipofuscinosis neuronal 9
